AES-19796622
Mus musculus, Enrichr library ESCAPE

Study: PMID:19796622
Set type: gene sets from embryonic stem cell studies: binding targets, perturbation responses, interactions and screen hits
Resource: http://www.maayanlab.net/ESCAPE/

Up-regulated or higher (224):
Pdgfc, Gm5301, Themis, B230206L02Rik, Gabra2, Vsx2, 2900026A02Rik, Gm13344, Gbp6, Klk13, Srgn, C1ra, Kcng3, Ccdc38, Or14a258, Npm3, Gpr27, Trpt1, 5430401F13Rik, Kcnmb2, DBPHT1, Bloc1s3, Or52n4b, Plekhs1, A730056A06Rik,
Pigt, 4930448I18Rik, C330026H20Rik, Celf3, H1f5, Kcnq1ot1, Hgd, Fam89a, Cdkn2a, Nppa, Or2t45, Lsm14b, Nppb, BC051142, 4931430N09Rik, Dkk1, Gabrr3, Rps2-ps5, Odad3, Plet1, Tbc1d21, 1700022F17Rik, Ush1c, Ckmt1, Tfec,
5430431A17Rik, Ism1, Pramel4, Ehbp1, Fbxw16, Cfap206, Wnt16, D830013H23Rik, Defb50, 4930439D14Rik, Camk2a, Pvalb, Kctd11, 9430078K24Rik, Gata6, Taar8b, Cpeb1, BC017612, Hbb-bh1, Duox1, 4933428M09Rik, Gast, Plcd4, Angpt1, Stmn4,
Cym, Ccdc154, Pla2g12b, Mcc, A230006K03Rik, Adipoq, 4930429F24Rik, Ankrd24, Wnt7a, Matn2, Muc19, Tnfrsf8, Plac1, Slc6a7, Calcb, Dram1, Scn2b, Col24a1, Ripor2, Magea9, A330009N23Rik, Tmem116, Rusc2, Prtn3, Pax2,
Gabrp, Igfbp1, H3c13, Cubn, A230045G11Rik, Abi3, Itih6, Rnf151, Sema7a, Mroh2b, Dlx6os1, Krt17, Haus6, Pou5f1, Gjd2, Csprs, Ankk1, Lsamp, Cyp4f14, Cdx2, Celf5, Tril, LOC639968, Apob, Nkx6-3,
Krt16, Sh3rf2, Mall, 4933405E24Rik, Gm16489, 4831426I19RIK, Lingo4, Cts6, Apoc2, GM1338, Cryba1, Higd1b, Sfxn5, Mdfi, Hspb3, Atxn1, Spaca3, Serpina5, 4930458A03Rik, Map3k8, Batf2, Clec4a3, C79589, Or7e178, Khdc3,
Bhlhe41, Atxn7l3, Teddm3, 2810459M11Rik, Gcnt3, Ptafr, Myl10, Ltb, Mt4, Sox17, Myoz1, Raly, Kank4, D1Ertd75e, Syt6, Synpo2l, Ankrd66, Cysltr1, Psap, 9430069I07Rik, Far2, Tatdn2, Zfp865, Nherf4, Ankrd34a,
Gprin1, Klb, Acot3, Tcim, Cst13, Nfe2, Mybl2, Sgcg, Pck1, 2310065F04Rik, Ocm, Sox6os, Igfbp5, Zyg11a, Gzmn, Mpst, Otor, G930045G22Rik, 4930449I04Rik, Chtf8, Cfap144, Oas2, AI854517, Hoxb8, Khdc1c,
BC034090, H2ac19, Dlx1as, Dlg2, Rasd1, Slc16a5, Lcp2, Limk1, Ctsk, Arl6ip5, Megf11, Stk32c, Pcdh15, Prss46, Zfp520-ps, Pla2g3, Gm5577, 2010016I18Rik, Prr7, Prpf19, Pou4f2, Frmd4a, Ahsp, Rab5c

Down-regulated or lower (311):
Elp4, Slitrk4, Sofu1, Cdc26, Gabrr1, Bmpr1b, Gm8978, 6720467L15RIK, 4933422A05Rik, 4930578G10Rik, Or56b2, Nbeal1, Ankrd22, Kcnt1, Irx3, Plekhn1, Chmp4b, Irx5, Tlx1, Il7r, Socs4, Bcl2a1c, 1700019M22Rik, 2610027K06Rik, Foxd4,
B230119M05Rik, St6galnac5, Srrm4, Six3, Gm4840, Sult1b1, 1700024B18Rik, 5330439M10Rik, 3110004A20Rik, Aox3, Hoxa3, 4831440D22Rik, Ssxb2, Mir503hg, Cyp2a4, LOC100040223, Gucy1b1, Adh1, Prr33, C230037E05RIK, Epas1, Dlx2, Dbhos, Rian, A630010A05Rik,
Cmtm5, 9630014M24Rik, Pycard, Myrfl, Dnhd1, Kcnh5, Or4p8, Cd200l1, Rax, Gm94, Erv3, D830016K09Rik, Lrrc31, A530065N20Rik, Igkv4-86, Ugt1a5, Lrrc15, Dmrt3, 4930523C07Rik, Slc16a7, Ptpn5, 8030402F09Rik, Tfap2d, Spaca4, 1810053B23Rik,
Casr, Vmn1r239-ps, Tm6sf1, 5430402P08Rik, Slc25a18, 4930452L12Rik, 4931431C16Rik, Gpr171, Or13a20, Kctd19, 4921533I20Rik, Ccdc171, Col4a5, 1700001J03Rik, Vwa7, 5330413P13Rik, Pbx1, Rnf212, Neurog2, 4933432G23Rik, Casp14, Prl2c3, Cldn11, Gm12866, Ncf2,
Ptpn20, Drc3, Casp4, Slc25a21, Hoxa9, AY761184, LOC665276, Tmprss11b, Crispld1, Slc6a4, Btla, Tas2r110, 1700027J07Rik, Lrriq1, Olig3, Or10al4, A130038J17Rik, Cxcl12, 4930461L14Rik, Rit2, Pcdh8, Gm7898, Hmcn1, Rbm41, Abcb5,
Hoxaas2, Chrm3, Or8g4, Myocd, Rnf180, Pax3, D430041D05Rik, Rfx6, Cyp2b9, Ankrd42, Lrmda, 6430503K07Rik, Tdpoz4, Mtmr11, Sphkap, Nkx2-2, 0610005C13Rik, Ifng, Taar2, Fam169b, Pkd2l2, Zfy2, Gm904, Wfdc6a, 4931432P07Rik,
Mmp16, Macrod2, Igkv4-68, Katnip, Zfp608, Them7, GM257, Cd79a, Slc28a3, Tle3, 2700033N17Rik, 5830428M24Rik, 1700048B10Rik, Prl8a2, Mtnr1b, Eif4e1b, D630003M21Rik, LOC56304, Bnc1, Phactr3, Hoxb5, Gm5258, Evx1, Cd44, 1700108N06Rik,
Or7e165, Cbln4, Vmn1r32, Fabp7, B020011L13Rik, Vmn1r212, Il20ra, Cd300e, Ablim3, 4833413E03Rik, Sox30, Lmbrd2, Vmn1r208, Rbm46, LOC14210, Usp17lc, 1700003I16Rik, Dnase1, Calcr, Dlx6, Igkv4-69, Or5p58, Nebl, Ctsm, Igkc,
4930556M19Rik, A930017M01Rik, Pklr, Gm10488, Fgf20, Myo3a, EG620532, Mbnl3, Slco6b1, Dnah9, 4931432E15Rik, 4930422C21Rik, Gm5919, Hapln1, Vwde, Nxph1, Ephb1, Rad51ap2, Btn1a1, BC065403, Nap1l5, A430048G15Rik, Or10ak11, 4831410D14, Or4b12,
Apln, BC061237, 2610028H24Rik, Dleu2, Zfp318, Lrrn1, Glra2, A830018L16Rik, EG666692, C230088H06Rik, Vmn2r30, A730075L09Rik, Scn9a, 1700093J21Rik, Zfp711, C87129, Cyp2c70, Dcun1d5, 2310079G19Rik, Elf4, Tdrd6, Rflnb, Otx2os1, 4932431L22Rik, Plb1,
Or6b1, Trim68, Krtap6-1, Daam2, A130078K24Rik, Zmat1, Zfp109, Moxd2, Ssty1, LOC665918, Vmn2r43, 1700038P13Rik, Meis2, Or8g34, Vmn1r185, Or1f19, Gabra1, Cd86, Ptprz1, Sprr4, Ppp1r42, Cldn34c1, Gpx2-ps1, Tbx18, Zfp353-ps,
4930428D20Rik, Vmn2r89, 6030407O03Rik, Csnk2a2, Jazf1, Kctd18, Trpc1, Mucl3, LOC382131, Actl11, Piwil1, 6430553K19Rik, 6430548M08Rik, Spock3, Ikzf2, Slc1a1, Or1n1, Cfh, Dsc1, Prkcq, E330033J05Rik, Cyp4a30b, Nr2f1, Arpin, Cpb1,
Or8b57, GM9338, Gm38414, Entrep1, Cypt12, Ror1, Usp9y, A730045E13Rik, Ssty2, Mmd, Ido2
